Organism: Schizosaccharomyces pombe
Source: Gene Ontology annotations
Aspect: biological process
Evidence codes: IBA biological aspect of ancestor; IEA electronic annotation

Genes annotated directly (1):
- rdi1 (Rho GDP dissociation inhibitor Rdi1): involved in, IEA; IBA

GO term: Rho protein signal transduction
An intracellular signaling cassette in which a small monomeric GTPase of the Rho subfamily relays a signal.
Identifier: GO:0007266
Synonyms: Rho mediated signal transduction
Parent terms: is a small GTPase-mediated signal transduction
